G402 SOFT TISSUE TenPx26
Homo sapiens, Enrichr library CCLE Proteomics 2020

Set type: proteins with high abundance in a cell line or tissue by mass spectrometry
Resource: https://portals.broadinstitute.org/ccle

Genes (654):
EYA4 CASKIN1 QKI NTN1 SIRPA PACS2 FZD8 ASCC1 PRRX1 MED17 LARP6 KPNA5 DCUN1D4 TMEM131 DDX28 ITGBL1 GLIPR2 NLN TEN1 NR4A1 TCAIM PLXND1 GASK1B DGKE DCN
CA14 SPHK1 HOXB8 COL16A1 EEF1AKMT1 GLG1 CBY1 NDST1 IKBIP PSMB1 FKBP10 PDGFRA HEATR5A FSD1 ADCY9 PLPP1 DNAJC11 GTPBP6 FKTN TP53I3 DPP10 MRPL52 INTS11 ITIH3 ZNF525
GRIA1 TOB2 NME4 SERPINH1 USP48 CLASP1 RSU1 ATP10D AADAT METTL6 MKNK2 ZFTA PC PYGL HACD1 ANAPC7 ATP11A GPS1 SUCO SVIP RCOR2 MPPE1 LRRC8B BMERB1 RECK
SLC47A1 PRKD3 LRRC8D THBS3 PHLPP2 EGR1 RBM3 CRAT NRGN IFT38 FBH1 SAMD8 FZR1 SIDT2 SEMA4C NR2F2 DDX25 GAS2 PTDSS2 LIX1L ARHGAP31 CIBAR1 PLXNA3 RPS3A SEPTIN5
PUSL1 CHRD CD96 ZBED5 DHX57 SUFU ALG12 RDX IGSF10 ANAPC1 CDCA7 TBC1D7 MEX3D CDCA4 MACIR TTC13 C18ORF21 PAX3 SLC39A13 RPS15A P3H1 DGUOK BBS1 PGAP6 PLOD1
FGF13 IFT43 SLC6A8 CHN1 TRDMT1 TLCD3A FBXO44 UST SLC27A1 PDK2 WTIP ZC3HAV1L RPS3 GLIPR1 EIF4G2 ZBTB8A POLI NT5DC2 ABCA10 CDC42EP3 SIL1 FAM89B SF3B1 TIGD5 FAM186A
COQ10B SLFN14 TENT4A DIP2A CAMK2B L3HYPDH MOV10 OTUD7A BZW1 MRPL55 MSH6 METTL8 CLCC1 ASPHD1 RTL8C MRPS11 TENM2 CCNC MYNN CASTOR1 TLE2 OGFOD3 SYNC MARVELD1 RIOK2
A2M PSMA7 RPUSD4 CFAP97 SPOP HIPK1 ABCB11 SLC4A2 SLC39A10 PRKACG LETM1 FLRT2 PMS2CL TCTN3 ZMYM4 CDC16 LNX1 RAB4A GALNS IGFBP3 ELAC2 TFR2 LYRM4 LRRC8C DTD2
NOG CHRDL2 LMCD1 STRADB LSM11 COL12A1 TPGS1 MEX3A CHFR MEIOC MED31 LRFN3 PLD3 TBX1 KLHL20 DGCR6 RAB9A RAB1A TXNRD3 COL18A1 KLHL18 EFEMP2 PSMB5 TMPRSS2 KLHL9
SLC35D1 KLHL8 ZFP36L1 NUMBL HPD PNO1 NAB1 CEP95 NPHP3 TRIM46 CFLAR DPH5 PXMP2 RPS19 ARLN SLC5A6 PTPRU ITIH4 PIWIL1 ECE1 MCM9 RNF26 FKBP14 VASH1 ORC5
SYDE1 B4GALT7 TGFBR2 DPY19L3 TSLIG3A RNF43 EEA1 BMPR1A ABCA2 DNA2 CCNL2 TEX10 MYO9B FNDC3B HDLBP PPP2R3B TMEM41B ADAM22 ZNF667 TTL TMEM260 SLC17A5 DUSP16 APMAP ACOT2
DCLRE1B BBS2 PDGFD SMARCA1 KATNAL2 VRK2 SEC31A EXT2 PZP SNX22 DAG1 PLEKHA4 PAK1IP1 IGFBP5 OFD1 ITGA10 CLTCL1 SEMA6D DENND5A TBC1D14 SRBD1 MERTK MTA1 RGPD2 RAB34
ZFP1 P4HA1 TCTN2 RIMS3 PDE8B FAAP24 MRAS RFX3 PAPPA PLD1 LTBP4 FERRY3 CDK8 CHCHD1 DHX34 ASMTL SEMA4F VPS26C ZFHX3 GGCX BACE1 MAPK11 OTUD3 NEUROD1 CRTAP
IPPK PICK1 C2orf69 FUOM PDE3B CNPY4 USP40 SLC38A4 STX2 COX7A2L SH2D5 PIK3IP1 SRD5A3 ZNF595 NOTCH1 XPR1 MOGS ZMAT4 MYH10 ATN1 ACAD11 GET1 CRYAB ACCS SEL1L3
ZNF385A REEP2 SIX5 ZDHHC16 TGIF2 E2F2 DHDDS EID1 DHX40 SRD5A1 RPS10P5 DENND5B THG1L PLCXD3 WDR35 NEK8 CUL4A LTBP3 S100A1 KBTBD6 XPC SFT2D3 TMLHE PDGFRB TMTC3
COLGALT1 FARP2 PIGN IAH1 CNN1 FZD2 SLC66A3 FMC1 PID1 MRPS17 HADHA MUC16 SNX21 LAMB2 PLK4 LZTR1 POFUT2 CASTOR2 KLHDC3 EPHA7 NLGN1 APPBP2 RAC3 ARSI NFE2
APOBEC3F PARVB PLA2G15 FGFR1 IFITM2 EIF4E2 PCBP4 TMEM237 EFNA5 ZNF317 WDR59 CNEP1R1 TUBGCP4 ARHGAP5 MACF1 ENAH PNPLA4 LRPPRC DNER DNAJC30 SEC61A2 TPST1 GLI2 NDUFAF7 ENO3
ZNF771 ATP8B2 NEXN DCAKD CLCN6 RPL11 HOXD8 OSBPL8 CDK10 CELSR3 WDR5B USP34 ECHDC3 EMP3 FAM9C TTC21B NUDT12 ARHGAP28 CCNH HPX NOL9 TAF1A JMJD8 CEBPZ CABLES2
APOBEC3A ACTN4 GPM6B PUS10 FERMT2 TSEN2 SYNGR3 CHST3 SLC18B1 ANG CGREF1 USP46 NR2F1 COL9A2 ABCC1 ENTPD6 CERS1 CDC23 SLC35B3 CCDC102A DECR2 RPP30 KIDINS220 TIMM17A ADCY3
GIGYF2 RPS24 OTUD7B MEX3B KIF7 GALNT2 ARL4C PKD2 RBX1 CASP7 PBX2 ESPNL SLC35F2 SUPT3H ZNF594 PEX11G ADGRL1 CHST10 ZFYVE21 SEC23A HARS2 UBIAD1 PITRM1 APLP1 CEP162
PPP1R21 XXYLT1 PDGFC ITGB1 TIA1 GSTA5 MTCL2 LIN28A ZNF618 SORBS3 CCDC8 RNPEPL1 ABCB10 KRT8 IPO7 CAP1 GXYLT1 SMARCD3 PMS1 EFHB SLC25A29 NF2 H6PD BCAT2 RPS10
BAG2 POGLUT2 RIN2 PI16 CEP78 NEGR1 USP12 UGGT2 MED13L DAGLA RBPMS RRP1B TMEM214 ATP7B STT3B CCDC92 SPSB2 PLEKHF1 DCAF17 RUSC2 ZBED6 IFT140 DBN1 CRAMP1 ELL3
TM2D3 PRKCZ CASKIN2 APOBEC3C BZW2 ZNF239 DIXDC1 PLEKHN1 TAGLN CBARP NEK4 CPT1C ILK MEMO1 DYNC2I1 EYA1 LRFN4 RACK1 DNAJB5 TRIO TBCK PDP2 PEDS1 PTPRS WLS
COL1A1 CMTM7 MICAL2 RPL9 COL1A2 KIF1B AP1S3 TPM2 TET2 SEC14L1 ZNF587B TMEM259 SETD9 KIF27 PSMA8 DCAF6 DOCK1 ACSS1 KCTD18 SLC34A2 GTF3C3 SEC61A1 PRDM1 GPX8 LDB1
APH1B ID3 GTF2H2 S100A13 ACVR2A PAQR7 MFSD8 DDIT4 NRBP2 HAPSTR1 TUBD1 INTS9 RPN2 CENPV NOXA1 P3H3 C1orf159 HOXB4 MAP3K7 SLC22A5 PARP16 FNDC1 CRABP1 RWDD2B FBXL3
LIPT1 RPS7 SRP14 KBTBD7 GPSM1 MAP3K4 RTKN ZNF324 SELENON KCTD17 FGF1 FLNA NDUFA6 KIF1C LIMS1 FBXO17 CDH10 SGMS1 TEAD2 WHRN TOR3A MED27 KCNMA1 PLA2G2D CEP85L
HEMK1 MRPS26 MXRA8 ZDHHC18
